Intellectual disability (part 3 of 6)
Homo sapiens, Human Phenotype Ontology gene annotations

The term intellectual disability or intellectual developmental disorder is used to describe significantly sub-average intellectual and adaptive functioning based on clinical assessment and as measured by individually administered, appropriately normed, standardized and validated tests of intellectual functioning and adaptive behavior, with onset during the developmental period from infancy through adolescence.

Identifier: HP:0001249
Synonyms: Mental deficiency; Mental retardation; Mental retardation, nonspecific; Mental-retardation; Nonprogressive intellectual disability; Nonprogressive mental retardation
Parent terms: is a Abnormality of mental function; is a Neurodevelopmental abnormality
Child terms with annotated genes: Mild intellectual disability (409); Profound intellectual disability (117); Moderate intellectual disability (213); Borderline intellectual disability (31); Severe intellectual disability (414)
Further genes annotated only to more specific terms: 374

Genes with this phenotype in their diseases, continued:
- SLC1A1: Dicarboxylic aminoaciduria (ORPHA:2195, occasional); dicarboxylic aminoaciduria (OMIM:222730)
- TP53: bone marrow failure syndrome 5 (OMIM:618165, 2/2)
- MBTPS2: IFAP syndrome 1, with or without BRESHECK syndrome (OMIM:308205); Ichthyosis follicularis-alopecia-photophobia syndrome (ORPHA:2273, very frequent)
- VCP: Inclusion body myopathy with Paget disease of bone and frontotemporal dementia (ORPHA:52430, occasional)
- CDKL5: CDKL5-deficiency disorder (ORPHA:505652, frequent); Early infantile developmental and epileptic encephalopathy (ORPHA:1934, very frequent); Atypical Rett syndrome (ORPHA:3095, very frequent)
- NODAL: Septopreoptic holoprosencephaly (ORPHA:280195, frequent); Semilobar holoprosencephaly (ORPHA:220386, frequent); Microform holoprosencephaly (ORPHA:280200, frequent); 3 more
- DHX16: neuromuscular disease and ocular or auditory anomalies with or without seizures (OMIM:618733)
- TUSC3 (tumor suppressor candidate 3): intellectual developmental disorder, autosomal recessive 7 (OMIM:611093, 7/7)
- ALG1: ALG1-CDG (ORPHA:79327, very frequent)
- RRP7A: microcephaly 28, primary, autosomal recessive (OMIM:619453, 8/8)
- ATN1: dentatorubral-pallidoluysian atrophy (OMIM:125370, 8/51); congenital hypotonia, epilepsy, developmental delay, and digital anomalies (OMIM:618494, 8/8)
- DPF2 (double PHD fingers 2): Coffin-Siris syndrome 7 (OMIM:618027, 7/7)
- HNF1B (HNF1 homeobox B): 17q12 microdeletion syndrome (ORPHA:261265, occasional); HNF1B-related autosomal dominant tubulointerstitial kidney disease (ORPHA:93111, occasional)
- FTSJ1: intellectual developmental disorder, X-linked 9 (OMIM:309549, 14/14)
- ARHGEF2: neurodevelopmental disorder with midbrain and hindbrain malformations (OMIM:617523, 2/2)
- FOXH1: Septopreoptic holoprosencephaly (ORPHA:280195, frequent); Semilobar holoprosencephaly (ORPHA:220386, frequent); Microform holoprosencephaly (ORPHA:280200, frequent); 3 more
- PAK2: Knobloch syndrome 2 (OMIM:618458, 1/2)
- KDM2B: neurodevelopmental disorder with congenital cardiac defects and variable renal and ocular abnormalities (OMIM:621474, 1/2)
- BLTP1: Alkuraya-Kucinskas syndrome (OMIM:617822)
- CTNND2: Familial adult myoclonic epilepsy (ORPHA:86814, occasional)
- MASP1: 3MC syndrome (ORPHA:293843, frequent)
- ALDOA: Glycogen storage disease due to aldolase A deficiency (ORPHA:57, occasional); glycogen storage disease due to aldolase A deficiency (OMIM:611881, occasional)
- ATP7B: Wilson disease (ORPHA:905, very frequent)
- AAAS: triple-A syndrome (OMIM:231550); Triple A syndrome (ORPHA:869, occasional)
- PEX2: peroxisome biogenesis disorder 5A (Zellweger) (OMIM:614866)
- AGO2: Lessel-Kreienkamp syndrome (OMIM:619149, 21/21)
- ALX4: frontonasal dysplasia with alopecia and genital anomaly (OMIM:613451, occasional); Potocki-Shaffer syndrome (ORPHA:52022, occasional); Enlarged parietal foramina (ORPHA:60015, very rare)
- PRRT2: Familial or sporadic hemiplegic migraine (ORPHA:569, very rare); Paroxysmal exertion-induced dyskinesia (ORPHA:98811, frequent)
- DMXL2: Early infantile developmental and epileptic encephalopathy (ORPHA:1934, very frequent)
- GALE: thrombocytopenia 13, syndromic (OMIM:620776, 2/4); galactose epimerase deficiency (OMIM:230350)
- RNF220: leukodystrophy, hypomyelinating, 23, with ataxia, deafness, liver dysfunction, and dilated cardiomyopathy (OMIM:619688, 5/9)
- ETHE1: Ethylmalonic encephalopathy (ORPHA:51188, frequent); ethylmalonic encephalopathy (OMIM:602473)
- CCT3: neurodevelopmental disorder with speech or visual impairment and brain hypomyelination (OMIM:621034, 1/1)
- CLCN2: Juvenile myoclonic epilepsy (ORPHA:307)
- ARX: X-linked spasticity-intellectual disability-epilepsy syndrome (ORPHA:3175, very frequent); Partington syndrome (OMIM:309510, 38/38); Early infantile developmental and epileptic encephalopathy (ORPHA:1934, very frequent); 5 more
- ACVR1: Fibrodysplasia ossificans progressiva (ORPHA:337, very rare)
- GPHN: Hereditary hyperekplexia (ORPHA:3197, occasional)
- PGM3: immunodeficiency 23 (OMIM:615816, 9/15)
- RPS6KA3: intellectual developmental disorder, X-linked 19 (OMIM:300844, 5/6); Coffin-Lowry syndrome (OMIM:303600, 1/1); Coffin-Lowry syndrome (ORPHA:192, very frequent)
- WDR83OS: neurodevelopmental disorder with variable familial hypercholanemia (OMIM:621016, 14/14)
- NOVA2: neurodevelopmental disorder with or without autistic features and/or structural brain abnormalities (OMIM:618859, 6/6)
- FBXW11: neurodevelopmental, jaw, eye, and digital syndrome (OMIM:618914, 6/7)
- DSG4 (desmoglein 4): Monilethrix (ORPHA:573, occasional)
- NUP107: Galloway-Mowat syndrome 7 (OMIM:618348, 5/5)
- TREM2 (triggering receptor expressed on myeloid cells 2): Early-onset autosomal dominant Alzheimer disease (ORPHA:1020, occasional)
- AARS1: Non-specific early-onset epileptic encephalopathy (ORPHA:442835, frequent)
- KMT2C: Kleefstra syndrome due to a point mutation (ORPHA:261652, very frequent); Kleefstra syndrome 2 (OMIM:617768, 6/6)
- BBIP1: Bardet-Biedl syndrome 18 (OMIM:615995, 1/1); Bardet-Biedl syndrome (ORPHA:110, occasional)
- CLCN3: neurodevelopmental disorder with hypotonia and brain abnormalities (OMIM:619512, 7/7)
- ATP1A2: alternating hemiplegia of childhood 1 (OMIM:104290, 4/5); Non-specific early-onset epileptic encephalopathy (ORPHA:442835, frequent); Familial or sporadic hemiplegic migraine (ORPHA:569, very rare); 1 more
- SPOUT1: neurodevelopmental disorder with poor growth, seizures, and brain abnormalities (OMIM:621154, 14/14)
- BRIP1: Fanconi anemia (ORPHA:84, frequent)
- BCOR: Oculofaciocardiodental syndrome (ORPHA:2712, occasional); Microphthalmia, Lenz type (ORPHA:568, frequent); microphthalmia, syndromic 1 (OMIM:309800, 4/4)
- CLP1: Pontocerebellar hypoplasia type 10 (ORPHA:411493, frequent)
- OCRL: Oculocerebrorenal syndrome of Lowe (ORPHA:534, very frequent); oculocerebrorenal syndrome (OMIM:309000)
- PLAA: PLAA-associated neurodevelopmental disorder (ORPHA:521426, frequent)
- HUWE1: intellectual developmental disorder, X-linked, syndromic, Turner type (OMIM:309590, 25/25)
- SLC6A8: creatine transporter deficiency (OMIM:300352, 3/3); X-linked creatine transporter deficiency (ORPHA:52503, very frequent)
- NHS: Nance-Horan syndrome (ORPHA:627, frequent)
- HPRT1: Lesch-Nyhan syndrome (OMIM:300322, 2/2); Hypoxanthine guanine phosphoribosyltransferase partial deficiency (ORPHA:79233, frequent)
- CACNA1G: spinocerebellar ataxia 42, early-onset, severe, with neurodevelopmental deficits (OMIM:618087, 4/4)
- MAPK1: Distal 22q11.2 microdeletion syndrome (ORPHA:261330, very frequent); Noonan syndrome 13 (OMIM:619087, 6/7)
- CERS1: progressive myoclonic epilepsy type 8 (OMIM:616230)
- LRP5: osteoporosis-pseudoglioma syndrome (OMIM:259770, 3/4)
- PLA2G6: neurodegeneration with brain iron accumulation 2A (OMIM:256600)
- COL2A1: Stickler syndrome type 1 (ORPHA:90653, occasional); Dysspondyloenchondromatosis (ORPHA:85198, occasional)
- RAD50: Nijmegen breakage syndrome-like disorder (OMIM:613078, 1/1)
- STS: Syndromic recessive X-linked ichthyosis (ORPHA:281090, frequent); Recessive X-linked ichthyosis (ORPHA:461, very rare); recessive X-linked ichthyosis (OMIM:308100, 2/35)
- DPYS: Dihydropyrimidinuria (ORPHA:38874, frequent); dihydropyrimidinuria (OMIM:222748, 12/19)
- SP7: Craniodiaphyseal dysplasia (ORPHA:1513, very frequent)
- ATP5F1E: mitochondrial complex V (ATP synthase) deficiency, nuclear type 3 (OMIM:614053)
- SLC36A2: iminoglycinuria (OMIM:242600)
- WNT5A: autosomal dominant Robinow syndrome 1 (OMIM:180700); Autosomal dominant Robinow syndrome (ORPHA:3107, occasional)
- MYRF (myelin regulatory factor): cardiac-urogenital syndrome (OMIM:618280, very rare)
- FIG4: Bilateral parasagittal parieto-occipital polymicrogyria (ORPHA:208441, frequent)
- POMGNT1 (protein O-linked mannose N-acetylglucosaminyltransferase 1 (beta 1,2-)): Walker-Warburg syndrome (ORPHA:899, very frequent); muscular dystrophy-dystroglycanopathy (congenital with impaired intellectual development), type B, 3 (OMIM:613151)
- PTEN: macrocephaly-autism syndrome (OMIM:605309); Macrocephaly-intellectual disability-autism syndrome (ORPHA:210548, frequent); Cowden syndrome (ORPHA:201, frequent); 4 more
- RAP1GDS1: Alfadhel syndrome (OMIM:620655, 4/4)
- TNRC6B: global developmental delay with speech and behavioral abnormalities (OMIM:619243, 17/17)
- INSR: Rabson-Mendenhall syndrome (ORPHA:769, frequent); Donohue syndrome (ORPHA:508, frequent)
- PWAR1: Prader-Willi syndrome (OMIM:176270, 12/12)
- TSC2: Tuberous sclerosis complex (ORPHA:805, frequent); tuberous sclerosis 2 (OMIM:613254, 72/97); Focal Cortical Dysplasia of Taylor (OMIM:607341)
- MED23: intellectual developmental disorder, autosomal recessive 18, with or without epilepsy (OMIM:614249, 5/5)
- SLC39A14: hypermanganesemia with dystonia 2 (OMIM:617013, 1/9); Dystonia-parkinsonism-hypermanganesemia syndrome (ORPHA:521406, frequent)
- POU3F3: snijders blok-fisher syndrome (OMIM:618604, 10/10)
- SNX14 (sorting nexin 14): autosomal recessive spinocerebellar ataxia 20 (OMIM:616354, 6/6)
- SLC2A10: Arterial tortuosity syndrome (ORPHA:3342, occasional); arterial tortuosity syndrome (OMIM:208050, occasional)
- SLC5A5: thyroid dyshormonogenesis 1 (OMIM:274400); Familial thyroid dyshormonogenesis (ORPHA:95716, occasional)
- ITGB6: Alopecia-intellectual disability syndrome (ORPHA:2850, very frequent)
- HCCS: Microphthalmia with linear skin defects syndrome (ORPHA:2556, occasional); linear skin defects with multiple congenital anomalies 1 (OMIM:309801, 2/9)
- FIBP: Tall stature-intellectual disability-renal anomalies syndrome (ORPHA:500095, frequent)
- CBY1: Isolated Joubert syndrome (ORPHA:475, very frequent)
- NMNAT1: Leber congenital amaurosis (ORPHA:65, occasional)
- FRMD4A: severe intellectual disability-corpus callosum agenesis-facial dysmorphism-cerebellar ataxia syndrome (OMIM:616819)
- DLK1: Temple syndrome due to paternal 14q32.2 hypomethylation (ORPHA:254531, occasional); Temple syndrome due to paternal 14q32.2 microdeletion (ORPHA:254525, occasional); Temple syndrome due to maternal uniparental disomy of chromosome 14 (ORPHA:96184, frequent)
- CPSF3: neurodevelopmental disorder with microcephaly, hypotonia, nystagmus, and seizures (OMIM:619876, 8/8)
- UPF3B: Lujan-Fryns syndrome (ORPHA:776, very frequent); intellectual developmental disorder, X-linked, syndromic 14 (OMIM:300676, 10/11)
- PDP1: pyruvate dehydrogenase phosphatase deficiency (OMIM:608782)
- CBS: Homocystinuria due to cystathionine beta-synthase deficiency (ORPHA:394, very frequent); classic homocystinuria (OMIM:236200, 14/14)
- FLNB: Larsen syndrome (ORPHA:503, occasional); Larsen syndrome (OMIM:150250, 3/20)
- UBE4B: 1p36 deletion syndrome (ORPHA:1606, very frequent)
- CIT: microcephaly 17, primary, autosomal recessive (OMIM:617090, 7/7)
- CDK10: Al Kaissi syndrome (OMIM:617694, 9/9)
- NTNG2: neurodevelopmental disorder with behavioral abnormalities, absent speech, and hypotonia (OMIM:618718)
- MCCC2: 3-methylcrotonyl-CoA carboxylase 2 deficiency (OMIM:210210, 1/5)
- CEP63: Seckel syndrome 6 (OMIM:614728, 3/3); Seckel syndrome (ORPHA:808, very frequent)
- LDHD: Lactic Aciduria due to D-Lactic Acid (OMIM:245450)
- MEIS2 (Meis homeobox 2): cardiac malformation, cleft lip/palate, microcephaly, and digital anomalies (OMIM:600987, 1/1); Cleft palate-congenital heart defect-intellectual disability syndrome due to 15q14 microdeletion (ORPHA:261190, very frequent)
- MAPK10: Lennox-Gastaut syndrome (ORPHA:2382, very frequent)
- DGCR8: velocardiofacial syndrome (OMIM:192430, 31/38)
- KATNIP: Isolated Joubert syndrome (ORPHA:475, very frequent)
- CEP85L: lissencephaly 10 (OMIM:618873, 6/13)
- RNU2-2: developmental and epileptic encephalopathy 119 (OMIM:621304, 11/11)
- TRIO (trio Rho guanine nucleotide exchange factor): intellectual developmental disorder, autosomal dominant 44, with microcephaly (OMIM:617061, 19/19); intellectual developmental disorder, autosomal dominant 63, with macrocephaly (OMIM:618825, 9/9)
- MCCC1: 3-methylcrotonyl-CoA carboxylase 1 deficiency (OMIM:210200)
- RBM8A: thrombocytopenia-absent radius syndrome (OMIM:274000, 1/34)
- TNRC6A: Familial adult myoclonic epilepsy (ORPHA:86814, occasional)
- TUBGCP6: Autosomal recessive chorioretinopathy-microcephaly syndrome (ORPHA:2518, frequent); microcephaly and chorioretinopathy 1 (OMIM:251270)
- LRRC7: autosomal dominant intellectual developmental disorder 77 (OMIM:621415, 7/7)
- KCNK4: facial dysmorphism, hypertrichosis, epilepsy, intellectual/developmental delay, and gingival overgrowth syndrome (OMIM:618381, 3/3)
- EVC2: Ellis-Van Creveld syndrome (ORPHA:289, occasional); Ellis-van Creveld syndrome (OMIM:225500, occasional)
- TRIM8: Early infantile developmental and epileptic encephalopathy (ORPHA:1934, very frequent)
- MYT1L (myelin transcription factor 1 like): intellectual developmental disorder, autosomal dominant 39 (OMIM:616521, 2/2); MYT1L-related developmental delay-intellectual disability-obesity syndrome (ORPHA:647799, very frequent)
- HES7: Autosomal recessive spondylocostal dysostosis (ORPHA:2311, occasional)
- DPP6: intellectual developmental disorder, autosomal dominant 33 (OMIM:616311, 6/6)
- CNTNAP2: cortical dysplasia-focal epilepsy syndrome (OMIM:610042, 1/1)
- RFX7: intellectual developmental disorder, autosomal dominant 71, with behavioral abnormalities (OMIM:620330, 12/12)
- MBD5: intellectual developmental disorder, autosomal dominant 1 (OMIM:156200, 2/2)
- TNNT1: Amish nemaline myopathy (ORPHA:98902)
- AHDC1: AHDC1-related intellectual disability-obstructive sleep apnea-mild dysmorphism syndrome (ORPHA:412069, very frequent); AHDC1-related intellectual disability - obstructive sleep apnea - mild dysmorphism syndrome (OMIM:615829, 19/19)
- TELO2: TELO2-related intellectual disability-neurodevelopmental disorder (OMIM:616954, 6/6)
- RD3: Leber congenital amaurosis (ORPHA:65, occasional)
- TBR1: Developmental delay-language impairment-dopa responsive dystonia-parkinsonism syndrome due to 2q24 microdeletion (ORPHA:1617, very frequent)
- MPLKIP: trichothiodystrophy 4, nonphotosensitive (OMIM:234050, 1/1)
- CUX1: global developmental delay with or without impaired intellectual development (OMIM:618330, 6/9)
- DDX3X: Toriello-Carey syndrome (ORPHA:3338, very frequent); intellectual disability, X-linked 102 (OMIM:300958, 5/5); X-linked intellectual disability-hypotonia-movement disorder syndrome (ORPHA:457260, obligate)
- ATP2B1: intellectual developmental disorder, autosomal dominant 66 (OMIM:619910, 12/12)
- COX15: mitochondrial complex IV deficiency, nuclear type 1 (OMIM:220110)
- NT5C2: Autosomal recessive spastic paraplegia type 45 (ORPHA:320396, very frequent); hereditary spastic paraplegia 45 (OMIM:613162, 5/12)
- RPGRIP1L: Joubert syndrome with renal defect (ORPHA:220497, very frequent); Joubert syndrome 7 (OMIM:611560, 6/7)
- DCHS1: van Maldergem syndrome 1 (OMIM:601390)
- GNS: mucopolysaccharidosis type 3D (OMIM:252940)
- CPA6 (carboxypeptidase A6): familial temporal lobe epilepsy 5 (OMIM:614417, 1/4)
- COL9A3: Stickler syndrome, type 6 (OMIM:620022, 3/3)
- ERCC6: Cockayne syndrome type 2 (OMIM:133540); Cockayne syndrome type 1 (ORPHA:90321, very frequent); Cockayne syndrome type 2 (ORPHA:90322, very frequent); 1 more
- DPH1: developmental delay with short stature, dysmorphic facial features, and sparse hair 1 (OMIM:616901, 8/8)
- SNORD115-1: Prader-Willi syndrome (OMIM:176270, 12/12)
- TRAPPC9: intellectual developmental disorder, autosomal recessive 13 (OMIM:613192, 3/3)
- AFF4: Cognitive impairment-coarse facies-heart defects-obesity-pulmonary involvement-short stature-skeletal dysplasia syndrome (ORPHA:444077, very frequent); cognitive impairment - coarse facies - heart defects - obesity - pulmonary involvement - short stature - skeletal dysplasia syndrome (OMIM:616368)
- ANO1: Moyamoya disease (ORPHA:2573, frequent)
- CLDN1: neonatal ichthyosis-sclerosing cholangitis syndrome (OMIM:607626, 1/3)
- PHGDH: PHGDH deficiency (OMIM:601815)
- ARL13B: Isolated Joubert syndrome (ORPHA:475, very frequent); Joubert syndrome 8 (OMIM:612291, 4/4)
- STAR: Familial glucocorticoid deficiency (ORPHA:361, very rare)
- ERCC8: Cockayne syndrome type 1 (OMIM:216400, 1/2); Cockayne syndrome type 1 (ORPHA:90321, very frequent); Cockayne syndrome type 2 (ORPHA:90322, very frequent)
- ATP6V0A2: wrinkly skin syndrome (OMIM:278250); autosomal recessive cutis laxa type 2A (OMIM:219200, 4/13)
- PEX16: peroxisome biogenesis disorder 8B (OMIM:614877, 1/4)
- ARMC9: Joubert syndrome 30 (OMIM:617622, 11/11); Isolated Joubert syndrome (ORPHA:475, very frequent)
- KIAA0753: Orofaciodigital syndrome type 6 (ORPHA:2754, frequent); Isolated Joubert syndrome (ORPHA:475, very frequent)
- SOX2: Septo-optic dysplasia spectrum (ORPHA:3157, occasional); Anophthalmia/microphthalmia-esophageal atresia syndrome (ORPHA:77298, occasional)
- KRAS: Encephalocraniocutaneous lipomatosis (ORPHA:2396, very frequent); Noonan syndrome (ORPHA:648, occasional); cardiofaciocutaneous syndrome 1 (OMIM:115150, 17/18); 4 more
- KIF14: microcephaly 20, primary, autosomal recessive (OMIM:617914)
- KRT86: Monilethrix (ORPHA:573, occasional)
- NLGN3: autism, susceptibility to, X-linked 1 (OMIM:300425); autism (OMIM:209850)
- TINF2: Hoyeraal-Hreidarsson syndrome (ORPHA:3322, very frequent)
- NXN: Autosomal recessive Robinow syndrome (ORPHA:1507, occasional)
- PPFIBP1: neurodevelopmental disorder with seizures, microcephaly, and brain abnormalities (OMIM:620024, 15/16)
- ADARB1: neurodevelopmental disorder with hypotonia, microcephaly, and seizures (OMIM:618862, 4/4)
- UBR5: neurodevelopmental disorder with speech delay and behavioral abnormalities (OMIM:621372, 7/17)
- MGME1: Progressive external ophthalmoplegia-myopathy-emaciation syndrome (ORPHA:352447, very rare); mitochondrial DNA depletion syndrome 11 (OMIM:615084, 3/6)
- CDH11: Elsahy-Waters syndrome (OMIM:211380, 1/1); Teebi hypertelorism syndrome 2 (OMIM:619736, 7/19)
- EIF2AK3: Wolcott-Rallison syndrome (ORPHA:1667, occasional)
- PMM2 (phosphomannomutase 2): PMM2-CDG (ORPHA:79318, occasional)
- DHRS3: craniosynostosis-scoliosis syndrome (OMIM:621499, 3/3)
- KCNH1: Zimmermann-Laband syndrome 1 (OMIM:135500, occasional); Zimmermann-Laband syndrome (ORPHA:3473, frequent)
- TWIST1: Saethre-Chotzen syndrome (OMIM:101400, occasional); Non-syndromic bicoronal craniosynostosis (ORPHA:35099, occasional)
- EOGT: Adams-Oliver syndrome (ORPHA:974, occasional)
- PPP1CB: Noonan syndrome-like disorder with loose anagen hair (ORPHA:2701, occasional)
- NRCAM: neurodevelopmental disorder with neuromuscular and skeletal abnormalities (OMIM:619833, 3/10)
- CRNKL1: progressive microcephaly with simplified gyral pattern and cerebellar hypoplasia (OMIM:621436, 7/7)
- LCA5: Leber congenital amaurosis (ORPHA:65, occasional)
- INPP5K: muscular dystrophy, congenital, with cataracts and impaired intellectual development (OMIM:617404)
- CNOT3: intellectual developmental disorder with speech delay, autism, and dysmorphic facies (OMIM:618672)
- FAM149B1: Joubert syndrome 36 (OMIM:618763, 4/4); Orofaciodigital syndrome type 6 (ORPHA:2754, frequent)
- OTUD5: multiple congenital anomalies-neurodevelopmental syndrome, X-linked (OMIM:301056, 7/7)
- FDXR: multiple mitochondrial dysfunctions syndrome 9B (OMIM:620887, 1/1)
- ZMYM3: intellectual developmental disorder, X-linked 112 (OMIM:301111, 17/20)
- HECTD4: neurodevelopmental disorder with seizures, spasticity, and complete or partial agenesis of the corpus callosum (OMIM:620250, 7/7)
- POMT2: Congenital muscular dystrophy with intellectual disability (ORPHA:370968, very frequent); Walker-Warburg syndrome (ORPHA:899, very frequent)
- DCX: lissencephaly type 1 due to doublecortin gene mutation (OMIM:300067)
- NKX6-2: NKX6-2-related autosomal recessive hypomyelinating leukodystrophy (ORPHA:527497, very rare)
- INPP5E: Joubert syndrome with ocular anomaly (ORPHA:220493, very frequent); Joubert syndrome 1 (OMIM:213300, 6/6); Isolated Joubert syndrome (ORPHA:475, very frequent)
- TCTN2: Isolated Joubert syndrome (ORPHA:475, very frequent)
- SYNGAP1: intellectual developmental disorder, autosomal dominant 5 (OMIM:612621); Non-specific early-onset epileptic encephalopathy (ORPHA:442835, frequent); Epilepsy with myoclonic-atonic seizures (ORPHA:1942, frequent); 1 more
- POLR1C: leukodystrophy, hypomyelinating, 11 (OMIM:616494, 6/8)
- UBA5: Non-specific early-onset epileptic encephalopathy (ORPHA:442835, frequent)
- NSMCE2: Seckel syndrome (ORPHA:808, very frequent)
- KCNJ13: Leber congenital amaurosis (ORPHA:65, occasional)
- MARK2: autosomal dominant intellectual developmental disorder 76 (OMIM:621285, 14/14)
- XYLT2: Spondylo-ocular syndrome (ORPHA:85194, occasional)
- ALDH18A1: autosomal recessive complex spastic paraplegia type 9B (OMIM:616586, 6/6); ALDH18A1-related De Barsy syndrome (ORPHA:35664, very frequent); ALDH18A1-related de Barsy syndrome (OMIM:219150)
- COPB2: osteoporosis, childhood- or juvenile-onset, with developmental delay (OMIM:619884, 3/4)
- IFT74: Joubert syndrome 40 (OMIM:619582, 4/4); Bardet-Biedl syndrome (ORPHA:110, occasional); Isolated Joubert syndrome (ORPHA:475, very frequent); 1 more
- XYLT1 (xylosyltransferase 1): Desbuquois syndrome (ORPHA:1425, very frequent); Desbuquois dysplasia 2 (OMIM:615777, 5/7)
- ERI1: Hoxha-Aliu syndrome (OMIM:620662, 4/4)
- ANTXR1 (ANTXR cell adhesion molecule 1): GAPO syndrome (OMIM:230740, very rare)
- RARB: microphthalmia, syndromic 12 (OMIM:615524, 1/1)
- PUS7: intellectual developmental disorder with abnormal behavior, microcephaly, and short stature (OMIM:618342, 9/9)
- TMEM107: Meckel syndrome 13 (OMIM:617562)
- BAP1: Kury-Isidor syndrome (OMIM:619762)
- PSEN2: Early-onset autosomal dominant Alzheimer disease (ORPHA:1020, occasional)
- GATA6: Pancreatic hypoplasia-diabetes-congenital heart disease syndrome (ORPHA:2255, frequent)
- COG5: COG5-congenital disorder of glycosylation (OMIM:613612, 7/7)
- PMPCB: multiple mitochondrial dysfunctions syndrome 6 (OMIM:617954)
- CCDC88C: hydrocephalus, nonsyndromic, autosomal recessive 1 (OMIM:236600)
- BSND: Bartter disease type 4A (OMIM:602522)
- ARID2: Coffin-Siris syndrome 6 (OMIM:617808, 4/5)
- BTD (biotinidase): Biotinidase deficiency (ORPHA:79241, occasional)
- KMT5B: intellectual developmental disorder, autosomal dominant 51 (OMIM:617788, 7/7)
- PNP (purine nucleoside phosphorylase): Purine nucleoside phosphorylase deficiency (ORPHA:760, occasional); purine nucleoside phosphorylase deficiency (OMIM:613179)
- ST3GAL3: intellectual developmental disorder, autosomal recessive 12 (OMIM:611090)
- HEPACAM: megalencephalic leukoencephalopathy with subcortical cysts 2A (OMIM:613925, 5/10); megalencephalic leukoencephalopathy with subcortical cysts 2B, remitting, with or without impaired intellectual development (OMIM:613926, 5/18); Macrocephaly-intellectual disability-autism syndrome (ORPHA:210548, frequent); 1 more
- AQP4: Megalencephalic leukoencephalopathy with subcortical cysts (ORPHA:2478, occasional); megalencephalic leukoencephalopathy with subcortical cysts 4, remitting (OMIM:620448, 2/2)
- TANGO2: recurrent metabolic encephalomyopathic crises-rhabdomyolysis-cardiac arrhythmia-intellectual disability syndrome (OMIM:616878, 13/13); Recurrent metabolic encephalomyopathic crises-rhabdomyolysis-cardiac arrhythmia-intellectual disability syndrome (ORPHA:480864, very frequent)
- MID1: Opitz GBBB syndrome (ORPHA:2745, frequent)
- WDR45: neurodegeneration with brain iron accumulation 5 (OMIM:300894); Beta-propeller protein-associated neurodegeneration (ORPHA:329284, frequent)
- TEFM: combined oxidative phosphorylation deficiency 58 (OMIM:620451, 5/6)
- MAG: Autosomal recessive spastic paraplegia type 75 (ORPHA:459056, very frequent)
- ALX1: frontonasal dysplasia - severe microphthalmia - severe facial clefting syndrome (OMIM:613456, 1/1); Frontonasal dysplasia-severe microphthalmia-severe facial clefting syndrome (ORPHA:306542, occasional)
- KMT2D: Kabuki syndrome (ORPHA:2322, very frequent); Kabuki syndrome 1 (OMIM:147920, 95/97)
- PNPLA2: Primary triglyceride deposit cardiomyovasculopathy (ORPHA:565612, occasional)
- RPL10: intellectual developmental disorder, X-linked, syndromic 35 (OMIM:300998, 4/4)
- FMN2: intellectual developmental disorder, autosomal recessive 47 (OMIM:616193, 5/5)
- TUBA1A: Congenital fibrosis of extraocular muscles (ORPHA:45358, occasional)
- CACNA1A: Familial paroxysmal ataxia (ORPHA:97, occasional); Lennox-Gastaut syndrome (ORPHA:2382, very frequent); Non-specific early-onset epileptic encephalopathy (ORPHA:442835, frequent); 3 more
- AP1G1: Usmani-Riazuddin syndrome, autosomal recessive (OMIM:619548, 3/3); Usmani-Riazuddin syndrome, autosomal dominant (OMIM:619467, 8/8)
- DIP2B: intellectual developmental disorder, FRA12A type (OMIM:136630, 2/8)
- HCFC1: methylmalonic acidemia with homocystinuria, type cblX (OMIM:309541)
- NTNG1: Atypical Rett syndrome (ORPHA:3095, very frequent)
- DUOX2: Familial thyroid dyshormonogenesis (ORPHA:95716, occasional)
- FANCL: Fanconi anemia (ORPHA:84, frequent)
- ALDOB: hereditary fructose intolerance (OMIM:229600)
- FGFR3: hypochondroplasia (OMIM:146000, occasional); severe achondroplasia-developmental delay-acanthosis nigricans syndrome (OMIM:616482, 2/2); Non-syndromic bicoronal craniosynostosis (ORPHA:35099, occasional); 3 more
- DNAJC6 (DnaJ heat shock protein family (Hsp40) member C6): Atypical juvenile parkinsonism (ORPHA:391411, frequent); juvenile onset Parkinson disease 19A (OMIM:615528, occasional)
- SPOP: neurodevelopmental disorder with microcephaly and dysmorphic facies (OMIM:618828, 2/2); Nabais Sa-de Vries Syndrome, Type 2 (OMIM:618829, 2/2)
- LARGE1: Congenital muscular dystrophy with intellectual disability (ORPHA:370968, very frequent); Walker-Warburg syndrome (ORPHA:899, very frequent); muscular dystrophy-dystroglycanopathy (congenital with brain and eye anomalies), type A6 (OMIM:613154)
- ATAD1: Hereditary hyperekplexia (ORPHA:3197, occasional)
- BCS1L (BCS1 ubiquinol-cytochrome c reductase complex chaperone): Björnstad syndrome (ORPHA:123, occasional); Bjornstad syndrome (OMIM:262000, occasional); mitochondrial complex III deficiency nuclear type 1 (OMIM:124000)
- POLR1A: leukodystrophy, hypomyelinating, 27 (OMIM:620675, 3/3)
- TERT: Hoyeraal-Hreidarsson syndrome (ORPHA:3322, very frequent)
- POLR3A: Wiedemann-Rautenstrauch syndrome (OMIM:264090)
- CPE: BDV syndrome (OMIM:619326, 4/4)
- FOXE1: Bamforth-Lazarus syndrome (ORPHA:1226, very frequent)
- GTF2IRD2: Williams syndrome (ORPHA:904, very frequent)
- PACS1: Schuurs-Hoeijmakers syndrome (ORPHA:329224, very frequent); Schuurs-Hoeijmakers syndrome (OMIM:615009)
- HNF4A: Congenital hyperinsulinism due to HNF4A deficiency (ORPHA:263455, frequent)
- PEX11B: peroxisome biogenesis disorder 14B (OMIM:614920, 1/1)
- RSPRY1: Progressive spondyloepimetaphyseal dysplasia-short stature-short fourth metatarsals-intellectual disability syndrome (ORPHA:457395, very frequent); progressive spondyloepimetaphyseal dysplasia-short stature-short fourth metatarsals-intellectual disability syndrome (OMIM:616723, 5/5)
- EP300: Menke-Hennekam Syndrome 2 (OMIM:618333, 1/2); Rubinstein-Taybi syndrome due to EP300 haploinsufficiency (ORPHA:353284, occasional); Rubinstein-Taybi syndrome due to EP300 haploinsufficiency (OMIM:613684, 7/7); 1 more
- VLDLR: cerebellar ataxia, impaired intellectual development, and dysequilibrium syndrome 1 (OMIM:224050, 4/4); Dysequilibrium syndrome (ORPHA:1766, very frequent)
- ALG2: ALG2-CDG (ORPHA:79326, frequent)
- PITX3: cataract 11 multiple types (OMIM:610623)
- TUBB2B: Congenital fibrosis of extraocular muscles (ORPHA:45358, occasional); Dysequilibrium syndrome (ORPHA:1766, very frequent); Polymicrogyria due to TUBB2B mutation (ORPHA:300573, frequent); 1 more
- BCKDHA: maple syrup urine disease type 1A (OMIM:248600)
- EXT2: Potocki-Shaffer syndrome (ORPHA:52022, occasional)
- CWC27: Brachydactyly-short stature-retinitis pigmentosa syndrome (ORPHA:166035, frequent); metaphyseal chondrodysplasia-retinitis pigmentosa syndrome (OMIM:250410, 4/10)
- JARID2: developmental delay with variable intellectual disability and dysmorphic facies (OMIM:620098, 11/15)
- MYMK: Carey-Fineman-Ziter syndrome (ORPHA:1358, frequent)
- CEP295 (centrosomal protein 295): Seckel syndrome (ORPHA:808, very frequent); Seckel syndrome 11 (OMIM:620767, 2/2)
- PHF21A: intellectual developmental disorder with behavioral abnormalities and craniofacial dysmorphism with or without seizures (OMIM:618725, 7/7); Potocki-Shaffer syndrome (ORPHA:52022, occasional)
- AP2M1: Epilepsy with myoclonic-atonic seizures (ORPHA:1942, frequent); intellectual developmental disorder 60 with seizures (OMIM:618587, 4/4)
- TG: thyroid dyshormonogenesis 3 (OMIM:274700); Familial thyroid dyshormonogenesis (ORPHA:95716, occasional)
- EBF3: hypotonia, ataxia, and delayed development syndrome (OMIM:617330, 9/10); Distal deletion 10q syndrome (ORPHA:96148, very frequent)
- SPTSSA: spastic paraplegia 90A, autosomal dominant (OMIM:620416, 2/2)
- FOXG1: Non-specific early-onset epileptic encephalopathy (ORPHA:442835, frequent)
- PCYT1A: Leber congenital amaurosis (ORPHA:65, occasional); Spondylometaphyseal dysplasia-cone-rod dystrophy syndrome (ORPHA:85167)
- EPG5: Vici syndrome (ORPHA:1493, very frequent)
- POMT1 (protein O-mannosyltransferase 1): Congenital muscular dystrophy with intellectual disability (ORPHA:370968, very frequent); Congenital muscular dystrophy without intellectual disability (ORPHA:370980); autosomal recessive limb-girdle muscular dystrophy type 2K (OMIM:609308, 5/5); 2 more
- TERC: Hoyeraal-Hreidarsson syndrome (ORPHA:3322, very frequent)
- PRDM12 (PR/SET domain 12): congenital insensitivity to pain-hypohidrosis syndrome (OMIM:616488, 1/20)
- DACT1: Townes-Brocks syndrome (ORPHA:857, occasional)
- GPT2: glutamate pyruvate transaminase 2 deficiency (OMIM:616281, 14/14); Postnatal microcephaly-infantile hypotonia-spastic diplegia-dysarthria-intellectual disability syndrome (ORPHA:477673, frequent)
- WARS2: WARS2-related combined oxidative phosphorylation defect (ORPHA:572798, very frequent); neurodevelopmental disorder, mitochondrial, with abnormal movements and lactic acidosis, with or without seizures (OMIM:617710, 3/3); parkinsonism-dystonia 3, childhood-onset (OMIM:619738, 3/6)
- STAT3: Isolated permanent neonatal diabetes mellitus (ORPHA:99885, frequent)
- YME1L1: optic atrophy 11 (OMIM:617302, 2/2)
- GDF6: Leber congenital amaurosis (ORPHA:65, occasional)
